GO term: phospholipid dephosphorylation
Species: Saccharomyces cerevisiae S288C
Database: Gene Ontology annotations
Description: The process of removing one or more phosphate groups from a phosphorylated lipid, any member of a group of substances soluble in lipid solvents but only sparingly soluble in aqueous solvents.
Identifier: GO:0046839
Parent terms: is a dephosphorylation; is a lipid modification
Child terms with annotated genes: phosphatidylinositol dephosphorylation (10)
Aspect: biological process
Evidence codes: IBA biological aspect of ancestor; IDA direct assay

Genes annotated directly (4):
- DPP1 (bifunctional diacylglycerol diphosphate phosphatase/phosphatidate phosphatase): involved in, IBA
- LCB3 (sphinganine kinase LCB3): involved in, IBA
- LPP1 (phosphatidate phosphatase LPP1): involved in, IBA
- YSR3 (sphinganine kinase YSR3): involved in, IDA PMID:10856228; IBA

Further genes annotated to more specific terms (10):
- FIG4 (phosphatidylinositol-3,5-bisphosphate 5-phosphatase)
- INM1 (inositol monophosphate 1-phosphatase INM1)
- INM2 (inositol monophosphate 1-phosphatase INM2)
- INP51 (phosphoinositide 5-phosphatase INP51)
- INP52 (phosphatidylinositol-3-/phosphoinositide 5-phosphatase INP52)
- INP53 (phosphatidylinositol-3-/phosphoinositide 5-phosphatase INP53)
- INP54 (phosphoinositide 5-phosphatase INP54)
- MET22 (3'(2'),5'-bisphosphate nucleotidase)
- SAC1 (phosphatidylinositol-3-phosphatase SAC1)
- YMR1 (phosphatidylinositol-3-phosphatase YMR1)
